# dTMP biosynthetic process

Organism: Bos taurus
Source: Gene Ontology annotations
Aspect: biological process
Evidence codes: IBA biological aspect of ancestor; IEA electronic annotation; ISS sequence or structural similarity

The chemical reactions and pathways resulting in the formation of dTMP, deoxyribosylthymine monophosphate (2'-deoxyribosylthymine 5'-phosphate).

Genes annotated directly (4):
- A0ABI0NL44: involved in, IEA
- RRM1 (ribonucleotide reductase catalytic subunit M1): involved in, IEA
- SHMT1 (serine hydroxymethyltransferase 1): involved in, IEA; ISS
- TYMS (thymidylate synthetase): involved in, IEA; IBA

Further genes annotated to more specific terms (1):
- TK1 (thymidine kinase 1)

Identifier: GO:0006231
Synonyms: dTMP anabolism; dTMP biosynthesis; dTMP formation; dTMP synthesis
Parent terms: is a pyrimidine deoxyribonucleoside monophosphate biosynthetic process; is a pyrimidine deoxyribonucleotide biosynthetic process; is a dTMP metabolic process
Child terms with annotated genes: dTMP salvage (1)
